Organism: Homo sapiens
Source: Alliance of Genome Resources disease annotations
Evidence codes: IAGP association of genotype and phenotype

Associated genes (2):
- BCOR (BCL6 corepressor): implicated, IAGP PMID:15004558
- NAA10 (N-alpha-acetyltransferase 10, NatA catalytic subunit): implicated, IAGP

Disease: syndromic microphthalmia 1
A syndromic microphthalmia characterized by unilateral or bilateral microphthalmia or anophthalmia and defects in the skeletal and genitourinary system that has material basis in mutation in the NAA10 gene on chromosome Xq28.
Identifier: DOID:0111799
Synonyms: ANOP1; anophthalmia - microphthalmia; Lenz dysmorphogenic syndrome; Lenz dysplasia; Lenz microphthalmia; Lenz microphthalmia syndrome
Parent terms: is a syndromic microphthalmia; is a Anophthalmia; is a X-Linked Intellectual Developmental Disorders
